protein dephosphorylation (GO:0006470)
Caenorhabditis elegans, WormEnrichr library GO Biological Process GeneRIF

Set type: genes linked to the term through PubMed papers that mention both

Genes (30):
egg-5, ppfr-1, F43B10.1, pptr-2, mei-1, gpr-1, fem-1, smg-5, fem-3, cyb-1, ndc-80, mbk-2, lem-4, smg-2, fem-2, gmeb-1, hsp-90, pptr-1, egg-4, lin-45, cdc-37, cdk-1, cnk-1, gck-3, lin-5,
pph-5, akt-1, mex-5, gpr-2, vrk-1
